# microtubule polymerization (GO:0046785)

Organism: Rattus norvegicus
Source: miEAA, GO Annotations indirect mature

microRNAs (2):
- rno-miR-290
- rno-miR-206-3p
